# Bartter disease type 1

Organism: Drosophila melanogaster
Source: Alliance of Genome Resources disease annotations
Evidence codes: IEA electronic annotation

A Bartter disease that has material basis in homozygous or compound heterozygous mutation in the sodium-potassium-chloride cotransporter-2 gene (SLC12A1) on chromosome 15q21.

Associated genes (2):
- Ncc69 (sodium chloride cotransporter 69): implicated via orthology, IEA based on SLC12A1 (Hsa), Slc12a1 (Mmu)
- NKCC (sodium potassium chloride cotransporter): implicated via orthology, IEA based on Slc12a1 (Mmu)

Identifier: DOID:0110142
Synonyms: BARTS1; Bartter syndrome type 1; Bartter syndrome type 1 antenatal; Hyperprostaglandin E syndrome 1; HYPOKALEMIC ALKALOSIS WITH HYPERCALCIURIA 1, ANTENATAL; Hypokalemic alkalosis with hypercalciuria, antenatal
Parent terms: is a Bartter disease
